# Mef2c (myocyte enhancer factor 2C)

Organism: Rattus norvegicus
Source: TransmiR v3, literature

Activated microRNAs (1):
- rno-mir-9a-2: PMID 24714615
